# CD8+ T cell resident memory, lung

Organism: Homo sapiens
Source: Human Reference Atlas ASCT+B tables
Organ: lung

Gene markers (10):
PTPRC, CD8A, ITGAE, CORO1A, CD69, CD3E, ITGA1, CD53, NOTCH1, IL7R

Protein markers (7):
ITGAE, CD49a / ITGA1, CD69, CD44, PTPRC, CD3E, CD8A

Located in: immune system of respiratory tract
